Organism: Mus musculus
Source: miEAA, GO Annotations indirect mature

microRNAs (91):
- mmu-let-7b-5p
- mmu-miR-101a-3p
- mmu-miR-105
- mmu-miR-106a-5p
- mmu-miR-106b-5p
- mmu-miR-124-3p
- mmu-miR-1251-5p
- mmu-miR-125b-2-3p
- mmu-miR-130a-3p
- mmu-miR-130b-3p
- mmu-miR-149-5p
- mmu-miR-150-5p
- mmu-miR-155-5p
- mmu-miR-17-5p
- mmu-miR-181a-5p
- mmu-miR-181b-5p
- mmu-miR-182-5p
- mmu-miR-1843b-5p
- mmu-miR-1894-3p
- mmu-miR-1903
- mmu-miR-1927
- mmu-miR-1943-5p
- mmu-miR-1970
- mmu-miR-199a-3p
- mmu-miR-19a-3p
- mmu-miR-19b-3p
- mmu-miR-206-3p
- mmu-miR-20a-5p
- mmu-miR-20b-5p
- mmu-miR-214-3p
- mmu-miR-217-5p
- mmu-miR-21a-5p
- mmu-miR-221-3p
- mmu-miR-224-5p
- mmu-miR-26a-5p
- mmu-miR-27a-3p
- mmu-miR-290a-3p
- mmu-miR-291b-3p
- mmu-miR-292a-3p
- mmu-miR-297a-5p
- mmu-miR-297b-3p
- mmu-miR-29b-1-5p
- mmu-miR-301a-3p
- mmu-miR-301b-3p
- mmu-miR-3057-3p
- mmu-miR-3057-5p
- mmu-miR-3082-5p
- mmu-miR-30a-5p
- mmu-miR-30b-5p
- mmu-miR-30c-5p
- mmu-miR-30d-5p
- mmu-miR-30e-5p
- mmu-miR-320-3p
- mmu-miR-329-3p
- mmu-miR-340-5p
- mmu-miR-342-5p
- mmu-miR-344d-3p
- mmu-miR-344e-3p
- mmu-miR-344f-3p
- mmu-miR-3470b
- mmu-miR-3473c
- mmu-miR-362-3p
- mmu-miR-362-5p
- mmu-miR-384-5p
- mmu-miR-410-3p
- mmu-miR-425-5p
- mmu-miR-466a-3p
- mmu-miR-466d-3p
- mmu-miR-466e-3p
- mmu-miR-466f-3p
- mmu-miR-466i-3p
- mmu-miR-466n-3p
- mmu-miR-466q
- mmu-miR-467a-5p
- mmu-miR-467f
- mmu-miR-467g
- mmu-miR-5098
- mmu-miR-5101
- mmu-miR-541-5p
- mmu-miR-599
- mmu-miR-669c-3p
- mmu-miR-669m-3p
- mmu-miR-709
- mmu-miR-721
- mmu-miR-743a-3p
- mmu-miR-743b-3p
- mmu-miR-7b-5p
- mmu-miR-875-3p
- mmu-miR-881-3p
- mmu-miR-9-5p
- mmu-miR-93-5p

microRNA set: negative regulation of endopeptidase activity (GO:0010951)
